Organism: Homo sapiens
Source: Enrichr library Orphanet Augmented 2021
Set type: genes associated with a disease
Resource: http://www.orphadata.org/

Genes (101):
- ZNF526 (zinc finger protein 526)
- GTPBP3 (GTP binding protein 3, mitochondrial)
- POLR3A (RNA polymerase III subunit A)
- MRPS27 (mitochondrial ribosomal protein S27)
- NUP43 (nucleoporin 43)
- ZNF500 (zinc finger protein 500)
- MMACHC (metabolism of cobalamin associated C)
- JRK (Jrk helix-turn-helix protein)
- TRAP1 (TNF receptor associated protein 1)
- WDR33 (WD repeat domain 33)
- CSTF1 (cleavage stimulation factor subunit 1)
- EHMT1 (euchromatic histone lysine methyltransferase 1)
- OPA3 (outer mitochondrial membrane lipid metabolism regulator OPA3)
- GATC (glutamyl-tRNA amidotransferase subunit C)
- EXOSC6 (exosome component 6)
- EMC1 (ER membrane protein complex subunit 1)
- SCLY (selenocysteine lyase)
- FBXO22 (F-box protein 22)
- TIMM50 (translocase of inner mitochondrial membrane 50)
- NOM1 (nucleolar protein with MIF4G domain 1)
- MRPS16 (mitochondrial ribosomal protein S16)
- EXOSC2 (exosome component 2)
- TRIM27 (tripartite motif containing 27)
- PFAS (phosphoribosylformylglycinamidine synthase)
- FEM1A (fem-1 homolog A)
- IPO9 (importin 9)
- TARS2 (threonyl-tRNA synthetase 2, mitochondrial)
- NUP155 (nucleoporin 155)
- GCN1 (GCN1 activator of EIF2AK4)
- CCDC142 (coiled-coil domain containing 142)
- COG8 (component of oligomeric golgi complex 8)
- POLE (DNA polymerase epsilon, catalytic subunit)
- SF3B3 (splicing factor 3b subunit 3)
- RFT1 (RFT1 glycolipid translocator homolog)
- NFS1 (NFS1 cysteine desulfurase)
- TMEM120B (transmembrane protein 120B)
- METTL16 (methyltransferase 16, RNA N6-adenosine)
- PEX26 (peroxisomal biogenesis factor 26)
- RPL7L1 (ribosomal protein L7 like 1)
- WDR59 (WD repeat domain 59)
- ZFP64 (ZFP64 zinc finger protein)
- DHODH (dihydroorotate dehydrogenase (quinone))
- VPS4A (vacuolar protein sorting 4 homolog A)
- ZKSCAN5 (zinc finger with KRAB and SCAN domains 5)
- RPUSD3 (RNA pseudouridine synthase D3)
- PTCD2 (pentatricopeptide repeat domain 2)
- ZBTB3 (zinc finger and BTB domain containing 3)
- DHX30 (DExH-box helicase 30)
- MPI (mannose phosphate isomerase)
- ELAC2 (elaC ribonuclease Z 2)
- METTL2A (methyltransferase 2A, tRNA N3-cytidine)
- SURF6 (surfeit 6)
- NOL9 (nucleolar protein 9)
- RBM28 (RNA binding motif protein 28)
- POLR1A (RNA polymerase I subunit A)
- ANAPC1 (anaphase promoting complex subunit 1)
- DDB1 (damage specific DNA binding protein 1)
- EARS2 (glutamyl-tRNA synthetase 2, mitochondrial)
- LETM1 (leucine zipper and EF-hand containing transmembrane protein 1)
- THOC5 (THO complex subunit 5)
- PRMT7 (protein arginine methyltransferase 7)
- WDR12 (WD repeat domain 12)
- POLR1G (RNA polymerase I subunit G)
- GRWD1 (glutamate rich WD repeat containing 1)
- URB1 (URB1 ribosome biogenesis factor)
- KNOP1 (lysine rich nucleolar protein 1)
- SMYD4 (SET and MYND domain containing 4)
- RNPS1 (RNA binding protein with serine rich domain 1)
- PDP2 (pyruvate dehydrogenase phosphatase catalytic subunit 2)
- NUP93 (nucleoporin 93)
- TBC1D24 (TBC1 domain family member 24)
- PDCD11 (programmed cell death 11)
- GTF3C1 (general transcription factor IIIC subunit 1)
- NLE1 (notchless homolog 1)
- SPRYD4 (SPRY domain containing 4)
- SPATA33 (spermatogenesis associated 33)
- PTCD1 (pentatricopeptide repeat domain 1)
- UMPS (uridine monophosphate synthetase)
- SCO1 (synthesis of cytochrome C oxidase 1)
- DFFA (DNA fragmentation factor subunit alpha)
- PIGM (phosphatidylinositol glycan anchor biosynthesis class M)
- ZNF3 (zinc finger protein 3)
- ADSL (adenylosuccinate lyase)
- PGAM5 (PGAM family member 5, mitochondrial serine/threonine protein phosphatase)
- TFAP4 (transcription factor AP-4)
- TRUB2 (TruB pseudouridine synthase family member 2)
- PRR3 (proline rich 3)
- XPO5 (exportin 5)
- MAVS (mitochondrial antiviral signaling protein)
- MPLKIP (M-phase specific PLK1 interacting protein)
- AARS2 (alanyl-tRNA synthetase 2, mitochondrial)
- ZNF74 (zinc finger protein 74)
- ZNF771 (zinc finger protein 771)
- METTL2B (methyltransferase 2B, tRNA N3-cytidine)
- ANAPC7 (anaphase promoting complex subunit 7)
- WDR73 (WD repeat domain 73)
- ZSCAN2 (zinc finger and SCAN domain containing 2)
- TRIM65 (tripartite motif containing 65)
- ANKRD16 (ankyrin repeat domain 16)
- RPP14 (ribonuclease P/MRP subunit p14)
- DDX19A (DEAD-box helicase 19A)

Gene list: COG8-CDG ORPHA:95428
